# MP_POLYSYNDACTYLY

Organism: Mus musculus
Source: MSigDB 2026.2.Mm, Mammalian Phenotype Ontology

greater than the normal complement of digits present on an autopod with interdigital webbing also present

Members (16):
- Sfrp2 (secreted frizzled-related protein 2)
- Wdr35 (WD repeat domain 35)
- Pax1 (paired box 1)
- Cibar1 (CBY1 interacting BAR domain containing 1)
- Pax9 (paired box 9)
- Tyro3 (TYRO3 protein tyrosine kinase 3)
- Cpap (centrosome assembly and centriole elongation protein)
- Zc2hc1b (zinc finger, C2HC-type containing 1B)
- Mbd4 (methyl-CpG binding domain protein 4)
- Lrp4 (low density lipoprotein receptor-related protein 4)
- Hoxd13 (homeobox D13)
- Pitx1 (paired-like homeodomain transcription factor 1)
- Spry4 (sprouty RTK signaling antagonist 4)
- Gli3 (GLI-Kruppel family member GLI3)
- Arl16 (ADP-ribosylation factor-like 16)
- Ift122 (intraflagellar transport 122)

Exact source: MP:0004083
